# ciliary membrane

Organism: Homo sapiens
Source: Harmonizome dataset GO Cellular Component Annotations 2015
Set type: cellular component

The portion of the plasma membrane surrounding a cilium. (Gene Ontology, GO_0060170)

Genes (68):
ABCA4, ARL13B, ARL6, BBS1, BBS2, BBS4, BBS5, BBS7, BBS9, CASK, CLTB, CNGA1, CNGA2, CNGA3, CNGA4, CNGB1, CYS1, DHRS3, EPS15, EVC, EVC2, GNAT1, GNAT2, GNB1, GNGT1,
GPR161, GRK1, GUCA1A, GUCA1B, GUCA1C, GUCY2D, GUCY2F, HHIP, MCHR1, NAPEPLD, OPN1SW, PDE6A, PDE6B, PDE6G, PHLPP2, PKD1, PKD1L1, PKD2, PKD2L1, PROM1, PROM2, PRPH, PTCH1, RHO, ROM1,
SCNN1A, SEPTIN2, SHANK2, SHANK3, SMO, SPTBN5, SSTR3, TAS2R4, TAS2R43, TAS2R46, TCTN2, TCTN3, TMEM17, TMEM231, TMEM67, TSPEAR, TTC8, UMOD

Link: http://amigo.geneontology.org/amigo/term/GO:0060170
